Organism: Homo sapiens
Source: Enrichr library Virus-Host PPI P-HIPSTer 2020
Set type: human proteins that interact, or are predicted to interact, with a virus or viral protein
Resource: http://phipster.org/

Genes (40):
- BBC3 (BCL2 binding component 3)
- H4C1 (H4 clustered histone 1)
- YWHAG (tyrosine 3-monooxygenase/tryptophan 5-monooxygenase activation protein gamma)
- YWHAB (tyrosine 3-monooxygenase/tryptophan 5-monooxygenase activation protein beta)
- HSPA5 (heat shock protein family A (Hsp70) member 5)
- CTNNB1 (catenin beta 1)
- PEX5 (peroxisomal biogenesis factor 5)
- HSPA8 (heat shock protein family A (Hsp70) member 8)
- UBC (ubiquitin C)
- SQSTM1 (sequestosome 1)
- DYNC1H1 (dynein cytoplasmic 1 heavy chain 1)
- MSN (moesin)
- COPB1 (coat protein complex I subunit beta 1)
- YWHAQ (tyrosine 3-monooxygenase/tryptophan 5-monooxygenase activation protein theta)
- EZR (ezrin)
- VARS1 (valyl-tRNA synthetase 1)
- BRCA1 (BRCA1 DNA repair associated)
- STAT3 (signal transducer and activator of transcription 3)
- STAT1 (signal transducer and activator of transcription 1)
- BAG3 (BAG cochaperone 3)
- UBD (ubiquitin like modifier D)
- RB1 (RB transcriptional corepressor 1)
- RBL1 (RB transcriptional corepressor like 1)
- PCNA (proliferating cell nuclear antigen)
- BAK1 (BCL2 antagonist/killer 1)
- SMAD3 (SMAD family member 3)
- SIRT1 (sirtuin 1)
- SRC (SRC proto-oncogene, non-receptor tyrosine kinase)
- RBL2 (RB transcriptional corepressor like 2)
- YWHAE (tyrosine 3-monooxygenase/tryptophan 5-monooxygenase activation protein epsilon)
- SFN (stratifin)
- BCL2L1 (BCL2 like 1)
- HSPA4 (heat shock protein family A (Hsp70) member 4)
- YWHAH (tyrosine 3-monooxygenase/tryptophan 5-monooxygenase activation protein eta)
- XPO5 (exportin 5)
- GRB2 (growth factor receptor bound protein 2)
- BAD (BCL2 associated agonist of cell death)
- APP (amyloid beta precursor protein)
- YWHAZ (tyrosine 3-monooxygenase/tryptophan 5-monooxygenase activation protein zeta)
- EP300 (EP300 lysine acetyltransferase)

Gene list: Cowpox virus CPXV048 (gene: CPXV048 CDS)
